# transcription open complex formation at RNA polymerase II promoter

Organism: Drosophila melanogaster
Source: Gene Ontology annotations
Aspect: biological process
Evidence codes: ISS sequence or structural similarity; TAS traceable author statement

Any process involved in the melting of the DNA hybrid of the core promoter region within the transcriptional closed complex of an RNA polymerase II preinitiation complex (PIC) to produce an open complex where the DNA duplex around the transcription initiation site is unwound to form the transcription bubble.

Genes annotated directly (6):
- hay (haywire): involved in, TAS PMID:1454518
- mrn (marionette): involved in, ISS PMID:17339330
- Ssl1 (Suppressor of stem-loop mutation): involved in, ISS PMID:10908585
- Tfb1 (Transcription factor B1): involved in, ISS PMID:12509240
- Tfb4 (Transcription factor B4): involved in, ISS PMID:10908585
- Xpd (Xeroderma pigmentosum D): involved in, ISS PMID:10198066

Identifier: GO:0001113
Synonyms: RNA polymerase II promoter melting; transcriptional open complex formation at RNA polymerase II promoter
Parent terms: is a DNA-templated transcription open complex formation; part of transcription initiation at RNA polymerase II promoter
